regulation of potassium ion transmembrane transporter activity (GO:1901016)
Homo sapiens, miEAA, GO Annotations indirect mature

microRNAs (173):
hsa-miR-5011-5p, hsa-miR-590-3p, hsa-miR-548a-5p, hsa-miR-5002-5p, hsa-miR-6788-5p, hsa-miR-323a-5p, hsa-miR-4797-3p, hsa-miR-5581-3p, hsa-miR-320a-3p, hsa-miR-203b-3p, hsa-miR-376c-3p, hsa-miR-548j-5p, hsa-miR-665, hsa-miR-6806-5p, hsa-miR-5194, hsa-miR-548b-3p, hsa-miR-548az-5p, hsa-miR-548ad-5p, hsa-miR-4779, hsa-miR-3184-5p, hsa-miR-7109-5p, hsa-miR-548ak, hsa-miR-4786-3p, hsa-miR-5192, hsa-miR-558,
hsa-miR-32-3p, hsa-miR-30e-3p, hsa-miR-4786-5p, hsa-miR-6872-3p, hsa-miR-548w, hsa-miR-4445-5p, hsa-miR-194-3p, hsa-miR-409-3p, hsa-miR-4695-5p, hsa-miR-4731-5p, hsa-miR-1827, hsa-miR-876-3p, hsa-miR-548n, hsa-miR-8068, hsa-miR-6878-5p, hsa-miR-1268a, hsa-miR-6734-5p, hsa-miR-30a-3p, hsa-miR-569, hsa-miR-548c-5p, hsa-miR-559, hsa-miR-6731-5p, hsa-miR-548bb-5p, hsa-miR-4748, hsa-miR-124-3p,
hsa-miR-877-3p, hsa-miR-548ab, hsa-miR-548av-5p, hsa-miR-548t-5p, hsa-miR-7106-5p, hsa-miR-548aq-5p, hsa-miR-656-3p, hsa-miR-30a-5p, hsa-miR-4711-3p, hsa-miR-186-5p, hsa-miR-24-3p, hsa-miR-200c-5p, hsa-miR-4487, hsa-miR-6780b-5p, hsa-miR-6509-5p, hsa-miR-3133, hsa-miR-30c-5p, hsa-miR-4257, hsa-miR-4540, hsa-miR-26a-5p, hsa-miR-5087, hsa-miR-329-5p, hsa-miR-31-5p, hsa-miR-6825-5p, hsa-miR-122b-5p,
hsa-miR-328-5p, hsa-miR-1233-5p, hsa-miR-4433b-3p, hsa-miR-765, hsa-miR-7843-3p, hsa-miR-653-5p, hsa-miR-33a-3p, hsa-miR-6778-5p, hsa-miR-4725-3p, hsa-miR-4488, hsa-miR-548h-5p, hsa-miR-221-3p, hsa-miR-10b-3p, hsa-miR-548ay-5p, hsa-miR-4468, hsa-miR-149-5p, hsa-miR-548b-5p, hsa-miR-2467-3p, hsa-miR-615-3p, hsa-miR-637, hsa-miR-548am-5p, hsa-let-7b-5p, hsa-miR-4264, hsa-miR-6086, hsa-miR-136-5p,
hsa-miR-6853-5p, hsa-miR-30c-2-3p, hsa-miR-548au-5p, hsa-miR-5190, hsa-miR-7855-5p, hsa-miR-484, hsa-miR-92b-3p, hsa-miR-548l, hsa-miR-302a-5p, hsa-miR-550a-3p, hsa-miR-6885-5p, hsa-miR-4775, hsa-miR-548ap-5p, hsa-miR-30c-1-3p, hsa-miR-6838-3p, hsa-miR-7158-3p, hsa-miR-3662, hsa-miR-6887-5p, hsa-miR-6758-5p, hsa-miR-6807-5p, hsa-miR-4271, hsa-miR-548ae-5p, hsa-miR-5186, hsa-miR-6795-5p, hsa-miR-4495,
hsa-let-7e-5p, hsa-miR-2053, hsa-miR-6783-5p, hsa-miR-152-5p, hsa-miR-8085, hsa-miR-6738-5p, hsa-miR-423-5p, hsa-miR-548i, hsa-miR-548as-5p, hsa-miR-190a-3p, hsa-miR-142-3p, hsa-miR-4276, hsa-miR-3173-3p, hsa-miR-548y, hsa-miR-8054, hsa-miR-548o-5p, hsa-miR-1237-5p, hsa-miR-3924, hsa-miR-93-3p, hsa-miR-1914-3p, hsa-miR-1910-3p, hsa-miR-4691-3p, hsa-miR-5693, hsa-miR-4697-5p, hsa-miR-100-5p,
hsa-miR-4464, hsa-miR-548k, hsa-miR-6504-3p, hsa-miR-3160-3p, hsa-miR-335-5p, hsa-miR-3612, hsa-miR-1268b, hsa-miR-377-5p, hsa-miR-1266-3p, hsa-miR-6891-5p, hsa-miR-548ar-5p, hsa-let-7a-5p, hsa-miR-23b-3p, hsa-miR-203a-5p, hsa-miR-650, hsa-miR-548d-5p, hsa-miR-3977, hsa-miR-769-5p, hsa-miR-1296-5p, hsa-miR-6511a-5p, hsa-miR-597-3p, hsa-miR-182-3p, hsa-miR-4710
